Organism: Homo sapiens
Source: Harmonizome dataset Reactome Pathways 2024
Set type: pathway
Association: protein-pathway associations from curated pathways
Measurement: association by literature curation

Genes (10):
ARHGDIA, LINGO1, MAG, MCF2, NGF, NGFR, OMG, RHOA, RTN4, RTN4R

Gene set: p75NTR regulates axonogenesis
Link: https://reactome.org/PathwayBrowser/#/R-HSA-193697
